Uromyces viciae-fabae: curated Gene Ontology annotations
Source: UniProt-GOA
Evidence codes: IDA direct assay; ISS sequence or structural similarity

4-amino-5-hydroxymethyl-2-methylpyrimidine phosphate synthase activity from histidine and PLP (molecular function, GO:0106344)
- PIG1 (4-amino-5-hydroxymethyl-2-methylpyrimidine phosphate synthase): enables, ISS

D-arabinitol dehydrogenase (NADP+) activity (molecular function, GO:0033709)
- ARD1 (D-arabinitol dehydrogenase 1): enables, IDA PMID:15796718

NADP binding (molecular function, GO:0050661)
- PIG8 (Probable NADP-dependent mannitol dehydrogenase): enables, ISS
